Pathway: iron uptake pathway
Species: Mus musculus
Database: Rat Genome Database Pathway Ontology annotations
Description: Several systems are involved in the uptake of iron. They require the action of ferric reductases as the form of iron crossing the membrane is the ferrous Fe(II).
Identifier: PW:0002631
Parent terms: is a iron transport pathway
Evidence codes: ISO sequence orthology; TAS traceable author statement

Genes annotated directly (10):
- Cybrd1 (cytochrome b reductase 1): ISO PMID:25661197
- Prnp (prion protein): ISO PMID:26725301
- Slc11a2 (solute carrier family 11 (proton-coupled divalent metal ion transporters), member 2): ISO PMID:25661197
- Slc25a28 (solute carrier family 25, member 28): ISO PMID:25661197
- Slc25a37 (solute carrier family 25, member 37): ISO PMID:25661197
- Slc39a14 (solute carrier family 39 (zinc transporter), member 14): ISO PMID:25661197; ISO PMID:26725301
- Slc39a8 (solute carrier family 39 (metal ion transporter), member 8): ISO PMID:25661197; ISO PMID:26725301
- Steap3 (STEAP family member 3): ISO PMID:25661197
- Tfrc (transferrin receptor): ISO PMID:25661197
- Trf (transferrin): TAS PMID:25661197
